# CD40

Organism: Rattus norvegicus
Source: Institute of Bioinformatics, Enrichment Map gene sets
Note: members projected from human orthologs

Genes (21):
Pik3r1, Fyn, Map2k1, Jak3, Nfkbia, Ikbkb, Mapk1, Syk, Mapk8, Lyn, Jun, Myc, Akt1, Mapk14, Plcg2, Fgr, Chuk, Lck, Mapk3, Stat3, Mapk9
